# DDX21

Organism: Homo sapiens
Source: Enrichr library huMAP
Set type: proteins that physically interact with the named protein or belong to its complex
Resource: http://proteincomplexes.org/

Genes (21):
- TSR1 (TSR1 ribosome maturation factor)
- PES1 (pescadillo ribosomal biogenesis factor 1)
- DKC1 (dyskerin pseudouridine synthase 1)
- NOP56 (NOP56 ribonucleoprotein)
- ZNF771 (zinc finger protein 771)
- RPF2 (ribosome production factor 2 homolog)
- GZF1 (GDNF inducible zinc finger protein 1)
- EBNA1BP2 (EBNA1 binding protein 2)
- STAU2 (staufen double-stranded RNA binding protein 2)
- ZCCHC9 (zinc finger CCHC-type containing 9)
- LARP7 (La ribonucleoprotein 7, transcriptional regulator)
- MYBBP1A (MYB binding protein 1a)
- IMP4 (IMP U3 small nucleolar ribonucleoprotein 4)
- RBM28 (RNA binding motif protein 28)
- TENT4B (terminal nucleotidyltransferase 4B)
- RIOX2 (ribosomal oxygenase 2)
- LYAR (Ly1 antibody reactive)
- MPHOSPH10 (M-phase phosphoprotein 10)
- IMP3 (IMP U3 small nucleolar ribonucleoprotein 3)
- DHX30 (DExH-box helicase 30)
- RPS5 (ribosomal protein S5)
